Organism: Homo sapiens
Source: miEAA, miRPathDB Reactome mature

microRNAs (1):
- hsa-miR-92a-3p

microRNA set: Insulin effects increased synthesis of Xylulose-5-Phosphate
